Organism: Candida dubliniensis CD36
Source: Gene Ontology annotations
Aspect: biological process
Evidence codes: IEA electronic annotation

Genes annotated directly: acts upstream of or within, IEA (93):
PRK1, FUN31, CD36_62380, CD36_05940, PTK2, RIM15, CD36_03260, PKC1, SSK2, CDC28, CD36_06280, BCK1, RIM11, CAK1, CD36_85410, PKH3, HST7, CD36_04530, IRE1, CD36_22400, KIC1, SSN3, YCK2, SHA3, MKK2,
KNS1, IME2, VPS15, KIN2, TPK2, SCH9, CD36_82230, YAK1, RCK2, GIN4, GCN2, AKL1, TPK1, CEK2, CHK1, CD36_05760, KIN3, CDC15, CD36_07120, CD36_08050, CD36_72030, CBK1, RAD53, CD36_11350, SNF1,
HSL1, CD36_52940, IPL1, ATG1, CD36_21800, MPS1, CD36_44170, STE11, BUB1, CD36_80720, PBS2, CD36_73780, PHO85, RIO2, PKH2, CMK1, CD36_27170, MKC1, DBF2, CD36_23040, CD36_62350, CD36_31490, CD36_20920, CKA2, CSK1,
CRK1, DUN1, SWE1, CEK1, NPR1, PAN3, CLA4, HOG1, CDC5, KSP1, CD36_19010, CKA1, CD36_18430, CD36_33350, CD36_05100, CD36_52220, HRK1, PRR2

GO term: protein phosphorylation
The process of introducing a phosphate group on to a protein.
Identifier: GO:0006468
Synonyms: protein amino acid phosphorylation
Parent terms: is a phosphorylation; is a protein modification process
Child terms with annotated genes: regulation of translational initiation by eIF2 alpha phosphorylation (1)
